Organism: Danio rerio
Source: Alliance of Genome Resources curated wild-type expression
Aspect: zebrafish anatomy

Genes expressed here (32):
- adm2a (adrenomedullin 2a): (Larval:Protruding-mouth, RNA in situ) PMID:19166982
- ascl1a (achaete-scute family bHLH transcription factor 1a): (Hatching:Long-pec, RNA in situ) PMID:21249182; (Larval:Day 5, RNA in situ) PMID:16481349; 1 more
- ca8 (carbonic anhydrase 8 (inactive)): (Hatching:Long-pec, RNA in situ) PMID:30862666
- cga (glycoprotein hormones, alpha polypeptide): (Larval:Protruding-mouth, RNA in situ) PMID:18534570; (Adult, northern) PMID:15728795; 2 more
- dio2 (iodothyronine deiodinase 2): (Larval:Day 5, RNA in situ) PMID:23603432; (Larval:Day 4, RNA in situ) PMID:23603432; 1 more
- drd2a (dopamine receptor D2a): (Adult, RNA in situ) PMID:23295741
- drd2b (dopamine receptor D2b): (Adult, RNA in situ) PMID:23295741
- drd2l (dopamine receptor D2 like): (Adult, RNA in situ) PMID:23295741
- e2f4 (E2F transcription factor 4): (Hatching:Long-pec, RNA in situ) PMID:21249182
- eya1 (EYA transcriptional coactivator and phosphatase 1): (Larval:Protruding-mouth, RNA in situ) PMID:16458879; (Hatching:Long-pec, RNA in situ) PMID:25489906; 1 more
- fshb (follicle stimulating hormone subunit beta): (Adult, northern) PMID:15728795; (Adult, RT-PCR) PMID:15728795; 1 more
- gh1 (growth hormone 1): (Larval:Days 7-13, RNA in situ) PMID:17535885; (Hatching:Long-pec, RNA in situ) PMID:21880859; 7 more
- gper1 (G protein-coupled estrogen receptor 1): (Hatching:Long-pec, RNA in situ) PMID:29065151
- hsd3b7 (hydroxy-delta-5-steroid dehydrogenase, 3 beta- and steroid delta-isomerase): (Larval:Protruding-mouth, RNA in situ) PMID:19166982
- ildr1b (immunoglobulin like domain containing receptor 1b): (Hatching:Long-pec, RNA in situ) PMID:21255762
- lhb (luteinizing hormone subunit beta): (Adult, immunohistochemistry) PMID:15728795; (Adult, northern) PMID:15728795; 1 more
- lhx3 (LIM homeobox 3): (Hatching:Long-pec, RNA in situ) PMID:21362424; (Hatching:Long-pec, RNA in situ) PMID:9655819; 3 more
- matn4 (matrilin 4): (Adult, immunohistochemistry) PMID:15588228
- neurod1 (neuronal differentiation 1): (Larval:Protruding-mouth, RNA in situ) PMID:16481349
- oacyl (O-acyltransferase like): (Larval:Protruding-mouth, RNA in situ) PMID:19166982
- oxr1b (oxidation resistance 1b): (Larval:Protruding-mouth, RNA in situ) PMID:34111665; (Hatching:Long-pec, RNA in situ) PMID:34111665; 1 more
- pcna (proliferating cell nuclear antigen): (Adult, immunohistochemistry) PMID:21536883
- pcsk1nl (proprotein convertase subtilisin/kexin type 1 inhibitor, like): (Larval:Protruding-mouth, RNA in situ) PMID:19166982
- pitx3 (paired-like homeodomain 3): (Larval:Protruding-mouth, RNA in situ) PMID:16458879; (Larval:Protruding-mouth, RNA in situ) PMID:21362424; 4 more
- pomca (proopiomelanocortin a): (Hatching:Long-pec, RNA in situ) PMID:27317806; (Hatching:Long-pec, RNA in situ) PMID:23404108; 10 more
- pou1f1 (POU class 1 homeobox 1): (Larval:Protruding-mouth, RNA in situ) PMID:21362424; (Larval:Protruding-mouth, RNA in situ) PMID:27027936; 4 more
- prl (prolactin): (Larval:Days 7-13, RNA in situ) PMID:17535885; (Hatching:Long-pec, immunohistochemistry) PMID:23404108; 7 more
- scg3 (secretogranin III): (Larval:Protruding-mouth, RNA in situ) PMID:19166982
- six1b (SIX homeobox 1b): (Hatching:Long-pec, RNA in situ) PMID:25489906
- six3b (SIX homeobox 3b): (Hatching:Long-pec, RNA in situ) PMID:9655819
- slc16a9a (solute carrier family 16 member 9a): (Larval:Protruding-mouth, RNA in situ) PMID:19166982
- tshba (thyroid stimulating hormone subunit beta a): (Larval:Protruding-mouth, RNA in situ) PMID:18534570; (Hatching:Long-pec, RNA in situ) PMID:19056374

Further genes annotated to more specific terms (14):
smtlb, gli2a, gli1, tbx19, pgr, tnksb, adcyap1a, pomcb, dmrta2, kiss1ra, kiss2, nkx2.2a, gli2b, smtla

Structure: adenohypophysis
The anterior lobe of the hypophysis (pituitary gland). This lobe contains cells that produce prolactin, growth hormone, thyroid-stimulating hormone, follicle-stimulating hormone and proopiomelanocortin. In contrast to mammalian vertebrates, the adenohypophysis remains in a subepithelial position and there exists no equivalent of Rathke's pouch in zebrafish.
Identifier: ZFA:0001282
Synonyms: anterior hypophysis; anterior pituitary
Parent terms: is a anatomical entity; is a multi-tissue structure; part of hypophysis
Child terms with annotated genes: pars anterior (27); pars intermedia (15)
